larval abdominal ventral cluster group multidendritic neuron
Drosophila melanogaster, FlyBase phenotype annotations (phenotypic class, or the anatomical structure affected)

Any larval ventral cluster group multidendritic neuron (FBbt:00002054) that has its soma located in some larval abdominal segment (FBbt:00001747).

Identifier: FBbt:00002516
Parent terms: is a larval segmental nerve sensory neuron; is a larval ventral cluster group multidendritic neuron; is a larval abdominal multidendritic neuron; is a larval abdominal segmental nerve neuron; is a larval abdominal nerve sensory neuron
Child terms with annotated genes: abdominal anterior ventral multidendritic neuron vdaa (4); abdominal posterior ventral multidendritic neuron vdap (2); abdominal ventral multidendritic neuron v'dap (1); larval abdominal ventral multidendritic neuron v'td1 (1); abdominal ventral bipolar dendrite neuron vbd (1)

Genes whose perturbation gives this phenotype (2):
- insc (inscuteable): insc<22> (ectopic) PMID:12361960
- sli (slit): sli<2> PMID:15147761

Further genes annotated to more specific terms (7):
ab, Sin1, ena, pdm3, rictor, p120ctn, mora
